Organism: Homo sapiens
Source: DisGeNET, all sources
Class: Disease or Syndrome

Score 0.1 to 0.3 (2):
BFSP1, MIP

Score below 0.1, mostly text-mined (67):
KLK3, CRYGS, ERCC2, ACE, ERCC3, GTF2H1, GTF2H2, GTF2H3, GTF2H4, PLAG1, PROS1, SST, TGFB1, NPEPPS, PSAT1, GTF2H5, AKR1B1, APP, ATF3, BDNF, BGLAP, BLM, DDR1, SERPINH1, CCNH,
CDK7, CRYAA, CCN2, CTNND2, CYBB, CYP11A1, EPHA2, ERCC5, ERCC6, FKBP5, FN1, GHSR, GJA8, GLB1, GSTM1, GSTP1, GSTT1, IFNG, LSS, MUC4, NFE2L2, OGG1, PAX6, POMC, MAPK8,
CCL11, SDC1, SI, STAT3, TIMP1, TNNI3, VWF, WRN, MGAM, RGN, SLC16A4, SLC16A3, GDF15, P2RY12, CYREN, ASPG, MIR206

Disease: Cortical cataract
UMLS: C0271160
